Organism: Homo sapiens
Source: Harmonizome dataset GeneRIF Biological Term Annotations
Set type: biological term
Association: gene-biological term associations from literature-supported statements describing functions of genes
Measurement: association by literature curation

Genes (24):
- ACE (angiotensin I converting enzyme)
- MTOR (mechanistic target of rapamycin kinase)
- FRMD7 (FERM domain containing 7)
- SCUBE2 (signal peptide, CUB domain and EGF like domain containing 2)
- SOD1 (superoxide dismutase 1)
- ABCG8 (ATP binding cassette subfamily G member 8)
- EZR (ezrin)
- NRAS (NRAS proto-oncogene, GTPase)
- ABCG5 (ATP binding cassette subfamily G member 5)
- UGDH (UDP-glucose 6-dehydrogenase)
- PRKAA1 (protein kinase AMP-activated catalytic subunit alpha 1)
- PRKAG1 (protein kinase AMP-activated non-catalytic subunit gamma 1)
- CCL2 (C-C motif chemokine ligand 2)
- F8 (coagulation factor VIII)
- RP2 (RP2 activator of ARL3 GTPase)
- NHERF1 (NHERF family PDZ scaffold protein 1)
- SALL4 (spalt like transcription factor 4)
- NRP1 (neuropilin 1)
- PRKAB1 (protein kinase AMP-activated non-catalytic subunit beta 1)
- TNF (tumor necrosis factor)
- RO60 (Ro60, Y RNA binding protein)
- ERBB3 (erb-b2 receptor tyrosine kinase 3)
- GIPC3 (GIPC PDZ domain containing family member 3)
- ERBB4 (erb-b2 receptor tyrosine kinase 4)

Gene set: obligate
